Organism: Homo sapiens
Source: Harmonizome dataset DGIdb Drug Targets 2026
Set type: drug
Association: protein-drug associations by data aggregation and curation
Measurement: association by data aggregation

Genes (15):
- PPARD (peroxisome proliferator activated receptor delta)
- ALOX15 (arachidonate 15-lipoxygenase)
- APEX1 (apurinic/apyrimidinic endodeoxyribonuclease 1)
- MAPK1 (mitogen-activated protein kinase 1)
- HPGD (15-hydroxyprostaglandin dehydrogenase)
- ESR1 (estrogen receptor 1)
- KCNH2 (potassium voltage-gated channel subfamily H member 2)
- ALDH1A1 (aldehyde dehydrogenase 1 family member A1)
- HSD17B10 (hydroxysteroid 17-beta dehydrogenase 10)
- MAPT (microtubule associated protein tau)
- TP53 (tumor protein p53)
- VDR (vitamin D receptor)
- NFE2L2 (NFE2 like bZIP transcription factor 2)
- CYP3A4 (cytochrome P450 family 3 subfamily A member 4)
- AR (androgen receptor)

Gene set: CHLORANIL
Link: https://dgidb.org/results?searchType=drug&searchTerms=CHLORANIL
